positive regulation of female receptivity
Drosophila melanogaster, Gene Ontology annotations

Any process that activates or increases the receptiveness of a female to male advances.

Identifier: GO:0045925
Synonyms: up regulation of female receptivity; up-regulation of female receptivity; upregulation of female receptivity
Parent terms: is a regulation of female receptivity
Aspect: biological process
Evidence codes: IMP mutant phenotype

Genes annotated directly (2):
- dati (datilografo): involved in, IMP PMID:25291190
- IBIN (Induced by Infection): involved in, IMP PMID:33907186
